IZUMO family (IZUMO)
Homo sapiens, HGNC gene groups

Identifier: HGNC group 56

Members (4):
- IZUMO1 (izumo sperm-oocyte fusion 1)
- IZUMO3 (IZUMO family member 3)
- IZUMO2 (IZUMO family member 2)
- IZUMO4 (IZUMO family member 4)
